CSF1R (colony stimulating factor 1 receptor)
Homo sapiens, KEA3, Cheng.PPI library

Content: binding partners compiled by Cheng and colleagues

Interacting proteins (18):
CBL, CSF1, FYN, GRAP2, GRB2, INPP5D, INPPL1, LYN, PIK3R1, PIK3R2, RASA1, SHC1, SOCS1, SOCS3, SOS1, SRC, STAP2, THOC5
